# CASP14

Organism: Homo sapiens
Source: miEAA, miRTarBase mature

microRNAs (3):
- hsa-miR-185-5p
- hsa-miR-335-5p
- hsa-miR-34a-5p
